Organism: Mus musculus
Source: MSigDB 2026.2.Mm, GO biological process

Members (146):
- Dicer1 (dicer 1, ribonuclease type III)
- Eps8l3 (EPS8-like 3)
- Sox21 (SRY (sex determining region Y)-box 21)
- Numa1 (nuclear mitotic apparatus protein 1)
- Ppp1r13l (protein phosphatase 1, regulatory subunit 13 like)
- Lrp4 (low density lipoprotein receptor-related protein 4)
- Krtap4-25 (keratin associated protein 4-25)
- Krt27 (keratin 27)
- Nf1 (neurofibromin 1)
- Tradd (TNFRSF1A-associated via death domain)
- Fgfr2 (fibroblast growth factor receptor 2)
- Krt83 (keratin 83)
- Gprc5d (G protein-coupled receptor, family C, group 5, member D)
- Tert (telomerase reverse transcriptase)
- Nfatc1 (nuclear factor of activated T cells, cytoplasmic, calcineurin dependent 1)
- Col6a1 (collagen, type VI, alpha 1)
- Cd109 (CD109 antigen)
- Pkp3 (plakophilin 3)
- Trpv3 (transient receptor potential cation channel, subfamily V, member 3)
- Runx1 (runt related transcription factor 1)
- Clock (clock circadian regulator)
- Foxn1 (forkhead box N1)
- Shh (sonic hedgehog signaling molecule)
- Pias4 (protein inhibitor of activated STAT 4)
- Hdac1 (histone deacetylase 1)
- Krt17 (keratin 17)
- Snai1 (snail family zinc finger 1)
- Dbi (diazepam binding inhibitor)
- Foxi3 (forkhead box I3)
- Dsg4 (desmoglein 4)
- Per1 (period circadian clock 1)
- Rela (Rela proto-oncogene, NFKB subunit)
- Sox18 (SRY (sex determining region Y)-box 18)
- Lrig1 (leucine-rich repeats and immunoglobulin-like domains 1)
- Krtap31-3 (keratin associated protein 31-3)
- Foxe1 (forkhead box E1)
- Mpzl3 (myelin protein zero-like 3)
- Ptch2 (patched 2)
- Dnase1l2 (deoxyribonuclease 1-like 2)
- Dkk4 (dickkopf WNT signaling pathway inhibitor 4)
- Intu (inturned planar cell polarity protein)
- Gorab (golgin, RAB6-interacting)
- Lamc1 (laminin, gamma 1)
- Alx4 (aristaless-like homeobox 4)
- Pla2g10 (phospholipase A2, group X)
- Runx3 (runt related transcription factor 3)
- Wnt5a (WNT family member 5A)
- Nsdhl (NAD(P) dependent steroid dehydrogenase-like)
- Notch1 (notch 1)
- Rhbdf2 (rhomboid 5 homolog 2)
- Krtap4-9 (keratin associated protein 4-9)
- Krt14 (keratin 14)
- Tnfrsf19 (tumor necrosis factor receptor superfamily, member 19)
- Dsc1 (desmocollin 1)
- Ngfr (nerve growth factor receptor (TNFR superfamily, member 16))
- Wnt10a (WNT family member 10A)
- Krtap4-27 (keratin associated protein 4-27)
- Trpc4ap (transient receptor potential cation channel, subfamily C, member 4 associated protein)
- Cdh3 (cadherin 3)
- Tgfb2 (transforming growth factor, beta 2)
- Wnt10b (WNT family member 10B)
- Ercc2 (excision repair cross-complementing rodent repair deficiency, complementation group 2)
- Lgr5 (leucine rich repeat containing G protein coupled receptor 5)
- Smad4 (SMAD family member 4)
- Sos1 (SOS Ras/Rac guanine nucleotide exchange factor 1)
- Dkk1 (dickkopf WNT signaling pathway inhibitor 1)
- Inhba (inhibin beta-A)
- Fa2h (fatty acid 2-hydroxylase)
- Sox9 (SRY (sex determining region Y)-box 9)
- Krtap6-2 (keratin associated protein 6-2)
- Krtap4-6 (keratin associated protein 4-6)
- Krt16 (keratin 16)
- Zmpste24 (zinc metallopeptidase, STE24)
- Celsr1 (cadherin, EGF LAG seven-pass G-type receptor 1)
- Krt25 (keratin 25)
- Krtap4-20 (keratin associated protein 4-20)
- Ldb1 (LIM domain binding 1)
- Farp2 (FERM, RhoGEF and pleckstrin domain protein 2)
- Apc (APC, WNT signaling pathway regulator)
- Zdhhc21 (zinc finger, DHHC domain containing 21)
- Foxq1 (forkhead box Q1)
- Msx2 (msh homeobox 2)
- Hpse (heparanase)
- Tsku (tsukushi, small leucine rich proteoglycan)
- Acvr1b (activin A receptor, type 1B)
- Ldb2 (LIM domain binding 2)
- Tnf (tumor necrosis factor)
- Bmal1 (basic helix-loop-helix ARNT like 1)
- Apcdd1 (adenomatosis polyposis coli down-regulated 1)
- Rbpj (recombination signal binding protein for immunoglobulin kappa J region)
- Igfbp5 (insulin-like growth factor binding protein 5)
- Atp7a (ATPase, copper transporting, alpha polypeptide)
- Gal (galanin and GMAP prepropeptide)
- Fst (follistatin)
- Dlx3 (distal-less homeobox 3)
- Trp63 (transformation related protein 63)
- Fzd3 (frizzled class receptor 3)
- Trps1 (transcriptional repressor GATA binding 1)
- Edar (ectodysplasin-A receptor)
- Krtap4-26 (keratin associated protein 4-26)
- Psen2 (presenilin 2)
- Gsdma3 (gasdermin A3)
- Krtap4-23 (keratin associated protein 4-23)
- Vangl2 (VANGL planar cell polarity 2)
- Fzd6 (frizzled class receptor 6)
- Ctnnb1 (catenin beta 1)
- Eda (ectodysplasin-A)
- Krtap21-1 (keratin associated protein 21-1)
- Nsun2 (NOL1/NOP2/Sun domain family member 2)
- Ctsl (cathepsin L)
- Krtap4-24 (keratin associated protein 4-24)
- Sav1 (salvador family WW domain containing 1)
- Hdac2 (histone deacetylase 2)
- Fuz (fuzzy planar cell polarity protein)
- Lhx2 (LIM homeobox protein 2)
- Sostdc1 (sclerostin domain containing 1)
- Bcl2 (B cell leukemia/lymphoma 2)
- Krt71 (keratin 71)
- Gnas (GNAS complex locus)
- Krtap4-21 (keratin associated protein 4-21)
- Fermt1 (fermitin family member 1)
- Edaradd (EDAR associated via death domain)
- Krtap9-5 (keratin associated protein 9-5)
- Mysm1 (myb-like, SWIRM and MPN domains 1)
- Hoxc13 (homeobox C13)
- Lama5 (laminin, alpha 5)
- Lgr4 (leucine-rich repeat-containing G protein-coupled receptor 4)
- Nom1 (nucleolar protein with MIF4G domain 1)
- Krtap4-22 (keratin associated protein 4-22)
- Naglu (alpha-N-acetylglucosaminidase (Sanfilippo disease IIIB))
- Ext1 (exostosin glycosyltransferase 1)
- Smo (smoothened, frizzled class receptor)
- Tspear (thrombospondin type laminin G domain and EAR repeats)
- Fgf10 (fibroblast growth factor 10)
- Gli2 (GLI-Kruppel family member GLI2)
- Pum2 (pumilio RNA-binding family member 2)
- Egfr (epidermal growth factor receptor)
- Myo5a (myosin VA)
- Nipbl (NIPBL cohesin loading factor)
- Pdgfa (platelet derived growth factor, alpha)
- Krtap4-2 (keratin associated protein 4-2)
- Tmem79 (transmembrane protein 79)
- Tfap2c (transcription factor AP-2, gamma)
- Krt28 (keratin 28)
- Fgf7 (fibroblast growth factor 7)
- Krtap4-8 (keratin associated protein 4-8)

Gene set: GOBP_MOLTING_CYCLE
molting cycle
Exact source: GO:0042303
